PMC3543090 F8
Homo sapiens, Enrichr library PFOCR Pathways 2023

Study: PMC3543090
Set type: genes read from a pathway figure of a published paper
Resource: https://pfocr.wikipathways.org/

Genes (9):
ATF1, ATF1-PS, BRCA1, CDKN1B, CHEK2, RAD17, SMARCD3, TP53BP1, TRP53BP1
